Organism: Homo sapiens
Source: Probes & Drugs

Targets (8):
- NR1I2 (nuclear receptor subfamily 1 group I member 2): biochemical pActivity 5.2
- PBP1A: inhibitor; drug target
- PBP1B: inhibitor
- PBP2A: inhibitor
- PBP2B: inhibitor; drug target
- PBP3: inhibitor; drug target
- PBPA: inhibitor
- PENA: inhibitor

Compound: HETACILLIN
